autosomal dominant nonsyndromic deafness 80
Xenopus laevis, Alliance of Genome Resources disease annotations

An autosomal dominant nonsyndromic deafness characterized by congenital deafness associated with absent or malformed cochleae and eighth cranial nerves that has material basis in heterozygous mutation in the GREB1L gene on chromosome 18q11.

Identifier: DOID:0070602
Synonyms: autosomal dominant deafness 80; DFNA80; HEARING LOSS, AUTOSOMAL DOMINANT 80
Parent terms: is a autosomal dominant nonsyndromic deafness
Evidence codes: IEA electronic annotation

Associated genes (2):
- greb1l.L (GREB1 like retinoic acid receptor coactivator L homeolog): implicated via orthology, IEA based on GREB1L (Hsa)
- greb1l.S (GREB1 like retinoic acid receptor coactivator S homeolog): implicated via orthology, IEA based on GREB1L (Hsa)
